# ceramide kinase activity

Organism: Drosophila melanogaster
Source: Gene Ontology annotations
Aspect: molecular function
Evidence codes: IBA biological aspect of ancestor; IDA direct assay; IEA electronic annotation

Catalysis of the reaction: an N-acylsphing-4-enine + ATP = ADP + an N-acylsphing-4-enine 1-phosphate + H+.

Genes annotated directly (2):
- Cerk (Ceramide kinase): enables, IDA PMID:19892737; IEA
- Mulk (Multi-substrate lipid kinase): enables, IDA PMID:22069480; IEA; IBA

Identifier: GO:0001729
Parent terms: is a lipid kinase activity
